Organism: Homo sapiens
Source: Enrichr library Elsevier Pathway Collection
Set type: genes taking part in a curated pathway
Resource: http://www.transgene.ru/disease-pathways/

Genes (20):
BRAF, CREB1, DRD2, FGF2, FOS, GNAI3, GNAS, JUN, MAP2K1, MAP2K2, MAPK1, MAPK3, POU1F1, PREB, PRL, RAF1, RASGRF1, RASGRP1, TGFB1, TGFB3

Set: Ethanol Induced Efects in Hyperprolactinemia
